Gene set: Tracheomalacia
Species: Homo sapiens
Database: Enrichr library DisGeNET
Set type: genes associated with a disease
Resource: https://www.disgenet.org

Genes (18):
- COL2A1 (collagen type II alpha 1 chain)
- RPL5 (ribosomal protein L5)
- AMER1 (APC membrane recruitment protein 1)
- ANO1 (anoctamin 1)
- FLNB (filamin B)
- RAB3GAP2 (RAB3 GTPase activating non-catalytic protein subunit 2)
- PRRX1 (paired related homeobox 1)
- DCHS1 (dachsous cadherin-related 1)
- FGFR2 (fibroblast growth factor receptor 2)
- ORC6 (origin recognition complex subunit 6)
- BMPER (BMP binding endothelial regulator)
- LTBP4 (latent transforming growth factor beta binding protein 4)
- TRIM2 (tripartite motif containing 2)
- ERF (ETS2 repressor factor)
- SNRPB (small nuclear ribonucleoprotein polypeptides B and B1)
- ORC4 (origin recognition complex subunit 4)
- FAT4 (FAT atypical cadherin 4)
- HRAS (HRas proto-oncogene, GTPase)
